THIOGUANINE
Homo sapiens, Harmonizome dataset DGIdb Drug Targets 2026

Link: https://dgidb.org/results?searchType=drug&searchTerms=THIOGUANINE
Set type: drug
Association: protein-drug associations by data aggregation and curation
Measurement: association by data aggregation

Genes (31):
NUDT15 PRPS1 GDA NT5C2 GGH NAT1 IMPDH1 IGHMBP2 DOK5 TPM3 SLC28A3 BMP7 CPT1A IMPDH2 PNPLA3 GATA3 TPMT ABCC4 MGMT XDH UGT1A1 HBB ACHE MYC PAX8
HPGD IDH1 KDM4A NFE2L2 EHMT2 AR
